# TAK1 activates NFkB by phosphorylation and activation of IKKs complex

Organism: Homo sapiens
Source: miEAA, miRPathDB Reactome mature

microRNAs (15):
- hsa-miR-892b
- hsa-miR-6756-5p
- hsa-miR-146a-5p
- hsa-miR-4744
- hsa-miR-138-5p
- hsa-miR-4509
- hsa-miR-15a-5p
- hsa-miR-195-5p
- hsa-miR-6766-5p
- hsa-miR-34a-5p
- hsa-miR-6760-5p
- hsa-miR-1276
- hsa-miR-328-3p
- hsa-miR-146b-5p
- hsa-miR-6878-5p
